Organism: Homo sapiens
Source: DGIdb

Targets (18):
- ALK (ALK receptor tyrosine kinase): JAX-CKB
- BRAF (B-Raf proto-oncogene, serine/threonine kinase): JAX-CKB
- CCND1 (cyclin D1): CIViC, ClearityFoundationBiomarkers
- CCND2 (cyclin D2): ClearityFoundationBiomarkers
- CCND3 (cyclin D3): ClearityFoundationBiomarkers
- CDK4 (cyclin dependent kinase 4): inhibitor; CGI, CIViC, ChEMBL, ClearityFoundationBiomarkers, GuideToPharmacology, MyCancerGenome, TTD, TdgClinicalTrial
- CDK6 (cyclin dependent kinase 6): inhibitor; CGI, CIViC, ChEMBL, MyCancerGenome, TTD, TdgClinicalTrial
- CDKN2A (cyclin dependent kinase inhibitor 2A): ClearityFoundationBiomarkers, JAX-CKB, OncoKB
- ERBB2 (erb-b2 receptor tyrosine kinase 2): FDA, PharmGKB
- ESR1 (estrogen receptor 1): FDA, PharmGKB
- ESR2 (estrogen receptor 2): PharmGKB
- JAK2 (Janus kinase 2): JAX-CKB
- NRAS (NRAS proto-oncogene, GTPase): CIViC, JAX-CKB, OncoKB
- PGR (progesterone receptor): FDA, PharmGKB
- PIK3CA (phosphatidylinositol-4,5-bisphosphate 3-kinase catalytic subunit alpha): CIViC, JAX-CKB
- PTEN (phosphatase and tensin homolog): JAX-CKB
- RB1 (RB transcriptional corepressor 1): CIViC, JAX-CKB
- SMARCA4 (SWI/SNF related BAF chromatin remodeling complex subunit ATPase 4): CIViC

Compound: RIBOCICLIB
